Organism: Homo sapiens
Source: TransmiR v3, ChIP-seq

Level 1: binding at a predicted promoter (13):
- hsa-mir-8089
- hsa-mir-4441
- hsa-mir-4440
- hsa-mir-4477a
- hsa-mir-2467
- hsa-mir-6859-2
- hsa-mir-626
- hsa-mir-4485
- hsa-mir-7-3
- hsa-mir-1302-10
- hsa-mir-1302-3
- hsa-mir-12136
- hsa-mir-4793

Level 2: binding at a promoter supported by high-throughput data (8):
- hsa-mir-6866
- hsa-mir-6859-3
- hsa-mir-1292
- hsa-mir-4503
- hsa-mir-1914
- hsa-mir-5000
- hsa-mir-647
- hsa-mir-5001

Transcription factor: GLI4 (GLI family zinc finger 4)
